GO Biological Process Annotations 2015
Organism: Homo sapiens
Source: Harmonizome

ACSL4, HSF1, JUNB, NODAL, SP1, SP3 (embryonic process involved in female pregnancy; A reproductive process occurring in the embryo or fetus that allows the embryo or fetus to develop within the mother. (Gene Ontology, GO_0060136))
POT1 (positive regulation of dna strand elongation; Any process that increases the rate, frequency or extent of DNA strand elongation. DNA strand elongation is the DNA metabolic process in which a DNA strand is synthesized by adding nucleotides to the 3' end of an existing DNA stand. (Gene Ontology, GO_0060383))
FBXW7 (negative regulation of srebp signaling pathway; Any process that stops, prevents or reduces the frequency, rate or extent of the SREBP signaling pathway. (Gene Ontology, GO_2000639))
RACK1, PARK7, PINK1 (regulation of hydrogen peroxide-induced neuron death; Any process that modulates the frequency, rate or extent of hydrogen peroxide-induced neuron death. (Gene Ontology, GO_1903207))
ANO4, ANO6, ANO7, ANO9 (calcium activated phosphatidylserine scrambling; The movement of a population of phosphatidylserine molecules from one leaflet of the plasma membrane bilayer to the opposite leaflet as a result of a calcium stimulus. (Gene Ontology, GO_0061589))
NR2E3, NRL, RPE65 (regulation of rhodopsin gene expression; Any process that modulates the frequency, rate or extent of rhodopsin gene expression. This includes transcriptional, translational, or posttranslational regulation. (Gene Ontology, GO_0007468))
MXRA8 (establishment of glial blood-brain barrier; Establishment of the glial barrier between the blood and the brain. The glial cells in the brain are packed tightly together preventing the passage of most molecules from the blood into the brain. Only lipid soluble molecules or those that are actively transported can pass through the blood-brain barrier. (Gene Ontology, GO_0060857))
SLC11A1, SLC11A2, TRPM2, ZP3 (manganese ion transmembrane transport; A process in which a manganese ion is transported from one side of a membrane to the other by means of some agent such as a transporter or pore. (Gene Ontology, GO_0071421))
BHMT, COMT (regulation of homocysteine metabolic process; Any process that modulates the frequency, rate or extent of the chemical reactions and pathways involving homocysteine, the amino acid alpha-amino-gamma-mercaptobutanoic acid. (Gene Ontology, GO_0050666))
NR2F2, PROX1 (regulation of transcription involved in lymphatic endothelial cell fate commitment; Any process that modulates the frequency, rate or extent of transcription from an RNA polymerase II promoter that contributes to the commitment of a venous endothelial cell to a lymphatic endothelial cell. (Gene Ontology, GO_0060849))
ZEB2 (regulation of melanosome organization; Any process that modulates the frequency, rate or extent of melanosome organization. (Gene Ontology, GO_1903056))
TREM2 (positive regulation of cd40 signaling pathway; Any process that activates or increases the frequency, rate or extent of signaling via the CD40 signaling pathway. (Gene Ontology, GO_2000350))
BRCA1 (regulation of histone h4-k20 methylation; Any process that modulates the frequency, rate or extent of the covalent addition of a methyl group to the lysine at position 20 of histone H4. (Gene Ontology, GO_0070510))
PIK3AP1, TLR7, UNC93B1 (toll-like receptor 7 signaling pathway; Any series of molecular signals generated as a consequence of binding to toll-like receptor 7. (Gene Ontology, GO_0034154))
MTO1, OSGEP, OSGEPL1, TP53RK, TRMT61B (threonylcarbamoyladenosine metabolic process; The chemical reactions and pathways involving threonylcarbamoyladenosine, a modified nucleoside found in some tRNA molecules. (Gene Ontology, GO_0070525))
NLRP12, PELI3 (negative regulation of toll signaling pathway; Any process that stops, prevents, or reduces the frequency, rate or extent of the Tl signaling pathway. (Gene Ontology, GO_0045751))
GPLD1, ITGA2, MEF2C, NPNT, PPARGC1B, SMAD3 (positive regulation of alkaline phosphatase activity; Any process that increases the frequency, rate or extent of alkaline phosphatase activity, the catalysis of the reaction: an orthophosphoric monoester + H2O = an alcohol + phosphate, with an alkaline pH optimum. (Gene Ontology, GO_0010694))
ANXA1, HCAR2 (positive regulation of neutrophil apoptotic process; Any process that activates or increases the frequency, rate, or extent of neutrophil apoptotic process. (Gene Ontology, GO_0033031))
METTL1, RNMT, WDR4 (rna (guanine-n7)-methylation; The addition of a methyl group to the N7 atom in the base portion of a guanine nucleotide residue in an RNA molecule. (Gene Ontology, GO_0036265))
ADAMTS20, ADAMTS9, BCL2, KITLG, ZEB2 (positive regulation of neuroepithelial cell differentiation; Any process that activates or increases the frequency, rate or extent of neuroepithelial cell differentiation. (Gene Ontology, GO_1902913))
WASHC2C, CARMIL1, MTPN (regulation of barbed-end actin filament capping; Any process that modulates the frequency, rate or extent of barbed-end actin filament capping. (Gene Ontology, GO_2000812))
ATP1B1, CD24, CLIP1, REEP2, RFTN1, TSC2 (protein transport into membrane raft; The directed movement of a protein into a membrane raft. Membrane rafts are small (10-200 nm), heterogeneous, highly dynamic, sterol- and sphingolipid-enriched membrane domains that compartmentalize cellular processes. (Gene Ontology, GO_0032596))
C1QBP, CALR, CCL21, CCR7, GAS6 (positive regulation of dendritic cell chemotaxis; Any process that activates or increases the frequency, rate or extent of dendritic cell chemotaxis. (Gene Ontology, GO_2000510))
PTK2B, XCL1 (positive regulation of b cell chemotaxis; Any process that activates or increases the frequency, rate or extent of B cell chemotaxis. (Gene Ontology, GO_2000538))
CPEB3 (positive regulation of mrna polyadenylation; Any process that activates or increases the frequency, rate or extent of mRNA polyadenylation. (Gene Ontology, GO_1900365))
ANK2 (protein localization to t-tubule; A process in which a protein is transported to, or maintained in, the T-tubule. The T-tubule is an invagination of the plasma membrane of a muscle cell that extends inward from the cell surface around each myofibril. (Gene Ontology, GO_0036371))
STOM (regulation of acid-sensing ion channel activity; Any process that modulates the frequency, rate or extent of acid-sensing ion channel activity. (Gene Ontology, GO_1901585))
CPEB1, CPEB2, CPEB3, NCK1, YBX3, ZNF385A (regulation of cytoplasmic translation; Any process that modulates the frequency, rate or extent of cytoplasmic translation. (Gene Ontology, GO_2000765))
HRG, KANK1, PLXNB3, SLIT2 (negative regulation of lamellipodium organization; Any process that stops, prevents or reduces the frequency, rate or extent of lamellipodium organization. (Gene Ontology, GO_1902744))
CDH1, EDA, EDAR, SHH, TGM2 (salivary gland cavitation; The process in which the solid core of salivary epithelium gives rise to the hollow tube of the gland. (Gene Ontology, GO_0060662))
